# vestibulocochlear nerve disease

Organism: Xenopus tropicalis
Source: Alliance of Genome Resources disease annotations
Evidence codes: IEA electronic annotation

Pathological processes of the VESTIBULOCOCHLEAR NERVE, including the branches of COCHLEAR NERVE and VESTIBULAR NERVE. Common examples are VESTIBULAR NEURITIS, cochlear neuritis, and ACOUSTIC NEUROMA. Clinical signs are varying degree of HEARING LOSS; VERTIGO; and TINNITUS.

Associated genes (1):
- adrb2 (adrenoceptor beta 2): marker via orthology, IEA based on Adrb2 (Rno)

Further genes annotated to more specific terms (20):
aifm1, apcs.2, apcs.3, artn, bdnf, cav1, cdkn1a, crp.1, crp.2, dscaml1, ercc2, fdxr, fgfr1, gdnf, igf1, nf2, smarcb1, tgfbi, vegfa, vegfb

Identifier: DOID:12657
Synonyms: acoustic nerve disease; Acoustic Nerve Disorder; Acoustic Nerve Disorders; Cochlear Nerve Disease; Cochlear Nerve Diseases; Cochlear Nerve Disorder
Parent terms: is a retrocochlear disease; is a cranial nerve disease
Child terms with annotated genes: Cogan syndrome (2); auditory neuropathy and optic atrophy (1); X-linked deafness 5 (1); vestibular neuronitis (4); acoustic neuroma (12)
